Organism: Mus musculus
Source: miEAA, RNALocate mature

microRNAs (8):
- mmu-miR-16-5p
- mmu-miR-21a-5p
- mmu-miR-22-3p
- mmu-miR-290a-5p
- mmu-miR-291a-3p
- mmu-miR-292a-3p
- mmu-miR-294-3p
- mmu-miR-295-3p

microRNA set: Microvesicle
